Set: LAMA4-AS1
Species: Homo sapiens
Database: Enrichr library lncHUB lncRNA Co-Expression
Set type: genes whose expression correlates most with the named gene across public RNA-seq samples
Resource: https://amp.pharm.mssm.edu/lnchub/

Genes (100):
CALD1, AOC3, SMIM10, RAP1A, DCHS1, LOXL3, ARHGAP10, SYNPO2, SLMAP, MBD5, FBXL22, DOCK4, CCDC50, TPM1, ATXN1, PLN, PHLDB1, RECK, WWTR1, FKBP7, OPN1SW, MRGPRF, FILIP1, JPH2, RBFOX2,
FERMT2, PKIG, ILK, POPDC1, RBMS1, ADGRA2, PRKG1, LIX1L, EBF1, SNTB2, PGM5, TGFB1I1, TAS2R30, GTF2A1L, SYDE1, SRPX, RHOJ, CLMP, CAVIN1, LMOD1, SORBS1, SH2B3, CSRP1, TPM2, GJC1,
PMP22, COL15A1, CEP85L, RBMS3, PARVA, DIXDC1, LAMA4, SYNM, NEXN, CSPG4, DACT3, EMILIN1, BAG2, IRAG1, ADARB1, SERPINE2, JAM3, FER, EOGT, CAVIN3, PPP1R12A, CPED1, DDR2, MSRB3, CACNA1C,
NID1, PDLIM3, CNN1, PRICKLE2, FILIP1L, NDE1, STX2, ADAMTS4, MAP3K20, PCSK7, TEAD1, KCNMB1, BNC2, LPP, CALHM5, MCAM, PEAK1, KATNAL1, ITGA1, AFAP1, KANK2, MOSMO, MYL9, SMTN, STARD13
